Staphylococcus Enoyl ACP reductase (Stap-coc fabI)
Therapeutic Target Database, clinical trial target

Gene: Stap-coc fabI
Synonyms: NADPHdependent enoylACP reductase; Enoyl[acylcarrierprotein] reductase [NADPH] FabI
Class: Short-chain dehydrogenases reductase
Function: Catalyzes the reduction of a carbon-carbon double bond in an enoyl moiety that is covalently linked to an acyl carrier protein (ACP). It has a preference for a long chain (C12) substrate compared to the shorter (C4) acyl group. Involved in the elongation cycle of fatty acid which are used in the lipid metabolism.

Drugs by highest clinical status
Phase 2: AFN-1252 (inhibitor); CG-400549 (inhibitor); Afabicin (inhibitor)
Preclinical: MUT-056399 (modulator)
